Organism: Homo sapiens
Source: GenCC gene-disease validity submissions

Genes (1):
- IARS2 (isoleucyl-tRNA synthetase 2, mitochondrial): strong (autosomal recessive, Labcorp Genetics (formerly Invitae)) PMID:25130867 PMID:28328135; limited (unknown, Labcorp Genetics (formerly Invitae)) PMID:29914532; supportive (autosomal recessive, Orphanet) PMID:25130867; limited (autosomal recessive, G2P) PMID:25130867 PMID:28328135; 1 more

Disease: cataract-growth hormone deficiency-sensory neuropathy-sensorineural hearing loss-skeletal dysplasia syndrome
Identifier: MONDO:0014455
